# short-rib thoracic dysplasia 6 with or without polydactyly

Organism: Rattus norvegicus
Source: Alliance of Genome Resources disease annotations
Evidence codes: IEA electronic annotation

An asphyxiating thoracic dystrophy that has material basis in homozygous mutation in the NEK1 gene on chromosome 4q33.

Associated genes (1):
- Nek1 (NIMA-related kinase 1): implicated via orthology, IEA based on NEK1 (Hsa)

Identifier: DOID:0110092
Synonyms: Majewski syndrome; polydactyly with neonatal chondrodystrophy, type 2; polydactyly with neonatal chondrodystrophy, type II; short rib-polydactyly syndrome, type II; short rib-polydactyly syndrome, type IIA; SRPS2A
Parent terms: is a asphyxiating thoracic dystrophy; is a autosomal recessive disease
